positive regulation of epithelial cell migration (GO:0010634)
Mus musculus, miEAA, GO Annotations indirect mature

microRNAs (107):
mmu-let-7b-5p mmu-miR-101a-3p mmu-miR-101b-3p mmu-miR-105 mmu-miR-106a-5p mmu-miR-107-3p mmu-miR-1187 mmu-miR-1192 mmu-miR-122-5p mmu-miR-124-3p mmu-miR-124-5p mmu-miR-125a-5p mmu-miR-125b-5p mmu-miR-126a-3p mmu-miR-129-1-3p mmu-miR-129-2-3p mmu-miR-129-5p mmu-miR-136-5p mmu-miR-138-5p mmu-miR-139-5p mmu-miR-141-3p mmu-miR-143-3p mmu-miR-144-3p mmu-miR-145a-5p mmu-miR-146a-5p
mmu-miR-150-5p mmu-miR-16-5p mmu-miR-17-3p mmu-miR-17-5p mmu-miR-181a-5p mmu-miR-182-3p mmu-miR-185-5p mmu-miR-1892 mmu-miR-1896 mmu-miR-1904 mmu-miR-1943-5p mmu-miR-196a-5p mmu-miR-196b-5p mmu-miR-1971 mmu-miR-1981-5p mmu-miR-1983 mmu-miR-199a-5p mmu-miR-1b-3p mmu-miR-200a-3p mmu-miR-200b-3p mmu-miR-200c-3p mmu-miR-202-3p mmu-miR-202-5p mmu-miR-205-5p mmu-miR-20a-5p
mmu-miR-20b-5p mmu-miR-210-3p mmu-miR-2136 mmu-miR-223-3p mmu-miR-23a-3p mmu-miR-23b-3p mmu-miR-291a-3p mmu-miR-294-3p mmu-miR-295-3p mmu-miR-302a-3p mmu-miR-302b-3p mmu-miR-302d-3p mmu-miR-3062-5p mmu-miR-3064-5p mmu-miR-3085-3p mmu-miR-3098-3p mmu-miR-30e-5p mmu-miR-31-5p mmu-miR-3110-5p mmu-miR-324-3p mmu-miR-329-3p mmu-miR-335-3p mmu-miR-340-5p mmu-miR-343 mmu-miR-3473a
mmu-miR-3473c mmu-miR-362-3p mmu-miR-362-5p mmu-miR-370-3p mmu-miR-377-3p mmu-miR-412-3p mmu-miR-425-5p mmu-miR-466a-5p mmu-miR-466d-5p mmu-miR-466e-5p mmu-miR-466i-5p mmu-miR-466k mmu-miR-466l-5p mmu-miR-466p-5p mmu-miR-495-3p mmu-miR-5101 mmu-miR-5125 mmu-miR-5127 mmu-miR-541-5p mmu-miR-544-3p mmu-miR-677-5p mmu-miR-709 mmu-miR-712-5p mmu-miR-741-3p mmu-miR-743a-3p
mmu-miR-743b-3p mmu-miR-758-3p mmu-miR-7a-5p mmu-miR-7b-5p mmu-miR-882 mmu-miR-9-5p mmu-miR-93-5p
